microRNA set: NONMMUG000911
Species: Mus musculus
Database: miEAA, NPInter mature

microRNAs (86):
mmu-miR-10a-5p, mmu-miR-10b-5p, mmu-miR-1192, mmu-miR-1197-3p, mmu-miR-1224-5p, mmu-miR-128-3p, mmu-miR-129-2-3p, mmu-miR-133b-3p, mmu-miR-133c, mmu-miR-134-5p, mmu-miR-135a-5p, mmu-miR-135b-5p, mmu-miR-136-5p, mmu-miR-140-5p, mmu-miR-142a-3p, mmu-miR-147-3p, mmu-miR-149-5p, mmu-miR-153-3p, mmu-miR-182-5p, mmu-miR-186-5p, mmu-miR-193a-3p, mmu-miR-193b-3p, mmu-miR-1962, mmu-miR-1a-3p, mmu-miR-204-5p,
mmu-miR-210-3p, mmu-miR-211-5p, mmu-miR-216a-5p, mmu-miR-216b-5p, mmu-miR-218-5p, mmu-miR-22-3p, mmu-miR-24-3p, mmu-miR-25-3p, mmu-miR-295-3p, mmu-miR-296-5p, mmu-miR-299a-5p, mmu-miR-299b-3p, mmu-miR-302c-3p, mmu-miR-3064-5p, mmu-miR-32-5p, mmu-miR-325-3p, mmu-miR-329-3p, mmu-miR-340-5p, mmu-miR-342-3p, mmu-miR-362-5p, mmu-miR-363-3p, mmu-miR-367-3p, mmu-miR-369-3p, mmu-miR-370-3p, mmu-miR-374c-5p,
mmu-miR-379-5p, mmu-miR-384-3p, mmu-miR-409-3p, mmu-miR-411-3p, mmu-miR-425-5p, mmu-miR-448-3p, mmu-miR-488-3p, mmu-miR-489-3p, mmu-miR-491-5p, mmu-miR-493-3p, mmu-miR-495-3p, mmu-miR-500-3p, mmu-miR-501-3p, mmu-miR-5124b, mmu-miR-5129-3p, mmu-miR-542-3p, mmu-miR-543-3p, mmu-miR-582-5p, mmu-miR-6361, mmu-miR-6369, mmu-miR-6370, mmu-miR-6395, mmu-miR-6410, mmu-miR-6413, mmu-miR-6539,
mmu-miR-670-3p, mmu-miR-7002-3p, mmu-miR-7003-5p, mmu-miR-7220-3p, mmu-miR-758-3p, mmu-miR-7670-3p, mmu-miR-876-5p, mmu-miR-877-5p, mmu-miR-92a-3p, mmu-miR-92b-3p, mmu-miR-96-5p
